Organism: Homo sapiens
Source: Human Phenotype Ontology gene annotations

Genes with this phenotype in their diseases (7):
- MPZ: Charcot-Marie-Tooth disease type 1B (OMIM:118200)
- MTMR2 (myotubularin related protein 2): Charcot-Marie-Tooth disease type 4B1 (OMIM:601382)
- NEFL (neurofilament light chain): Charcot-Marie-Tooth disease type 1F (OMIM:607734, 1/1)
- PMP22: Charcot-Marie-Tooth disease type 1A (OMIM:118220)
- SBF1 (SET binding factor 1): Charcot-Marie-Tooth disease type 4B3 (OMIM:615284, 1/1)
- SBF2 (SET binding factor 2): Charcot-Marie-Tooth disease type 4B2 (ORPHA:99956, very frequent)
- SOX10 (SRY-box transcription factor 10): PCWH syndrome (OMIM:609136)

Phenotype: Myelin outfoldings
The presence of excessive redundant myelin in the peripheral nerve sheath.
Identifier: HP:0004336
Synonyms: Excessive focal folding of myelin sheaths; Irregular myelin foldings
Parent terms: is a Peripheral hypermyelination
